# alkaline phosphatase activity

Organism: Danio rerio
Source: Gene Ontology annotations
Aspect: molecular function
Evidence codes: IBA biological aspect of ancestor; IEA electronic annotation; IMP mutant phenotype

Catalysis of the reaction: a phosphate monoester + H2O = an alcohol + phosphate, with an alkaline pH optimum.

Genes annotated directly (3):
- alp3 (alkaline phosphatase 3): enables, IEA
- alpi.2 (alkaline phosphatase, intestinal, tandem duplicate 2): enables, IEA
- alpl (alkaline phosphatase, biomineralization associated): enables, IMP PMID:40244092; IEA; IBA

Identifier: GO:0004035
Parent terms: is a phosphatase activity
